Organism: Homo sapiens
Source: Enrichr library DisGeNET
Set type: genes associated with a disease
Resource: https://www.disgenet.org

Genes (39):
ABCC11, ABCC8, C2, C9, CCL19, CCL21, CD68, CD83, CDR3, COL18A1, CRISP2, CXCL8, HLA-B, HLA-DQA1, HLA-DRB1, IL1A, IL1B, ILF3, MIR10A, MX1, MYOM2, NCAM1, PF4, PRSS55, RBM45,
RNASEH2A, RNASEH2B, RNASEH2C, S100A8, SAMHD1, SPP1, SPZ1, THBS1, TLR3, TLR4, TNF, TREX1, VCAM1, WT1

Set: Dermatomyositis, Childhood Type
